microRNA set: Slc25a51
Species: Mus musculus
Database: miEAA, miRTarBase mature

microRNAs (21):
mmu-miR-703, mmu-miR-495-3p, mmu-miR-3089-5p, mmu-miR-665-3p, mmu-miR-1195, mmu-miR-466i-3p, mmu-miR-139-5p, mmu-miR-759, mmu-miR-709, mmu-miR-329-3p, mmu-miR-3082-5p, mmu-miR-362-3p, mmu-miR-363-5p, mmu-miR-876-5p, mmu-miR-181a-5p, mmu-miR-1199-5p, mmu-miR-1192, mmu-miR-706, mmu-miR-804, mmu-miR-298-5p, mmu-miR-5135
